microRNA set: SRSF1
Species: Homo sapiens
Database: miEAA, TransmiR Transcription factors precursor

microRNAs (2):
- hsa-mir-221
- hsa-mir-222
